# hypertrophic cardiomyopathy 26

Organism: Xenopus tropicalis
Source: Alliance of Genome Resources disease annotations
Evidence codes: IEA electronic annotation

A familial hypertrophic cardiomyopathy that has material basis in heterozygous mutation in the FLNC gene on chromosome 7q32.

Associated genes (1):
- flnc (filamin C): implicated via orthology, IEA based on FLNC (Hsa)

Identifier: DOID:0110327
Synonyms: CMH26; familial hypertrophic cardiomyopathy 26
Parent terms: is a familial hypertrophic cardiomyopathy; is a restrictive cardiomyopathy
